microRNA set: Gm11492
Species: Mus musculus
Database: miEAA, miRTarBase mature

microRNAs (2):
mmu-miR-541-5p, mmu-miR-301b-3p
